Organism: Mus musculus
Source: Alliance of Genome Resources disease annotations
Evidence codes: IEA electronic annotation

Associated genes (1):
- Pdgfra (platelet derived growth factor receptor, alpha polypeptide): marker via orthology, IEA based on PDGFRA (Hsa)

Disease: craniopharyngioma
A benign pituitary-region neoplasm that originates from Rathke's pouch. The two major histologic and clinical subtypes are adamantinous (or classical) craniopharyngioma and papillary craniopharyngioma. The adamantinous form presents in children and adolescents as an expanding cystic lesion in the pituitary region. The cystic cavity is filled with a black viscous substance and histologically the tumor is composed of adamantinomatous epithelium and areas of calcification and necrosis. Papillary craniopharyngiomas occur in adults, and histologically feature a squamous epithelium with papillations. (From Joynt, Clinical Neurology, 1998, Ch14, p50)
Identifier: DOID:3840
Synonyms: adult craniopharyngioma; adult craniopharyngiomas; Child Craniopharyngioma; Child Craniopharyngiomas; Craniopharyngiomas; neoplasm of Rathke's pouch
Parent terms: is a central nervous system benign neoplasm; is a neuroectodermal tumor
